Disease: maturity-onset diabetes of the young type 14
Species: Xenopus laevis
Database: Alliance of Genome Resources disease annotations
Description: A maturity-onset diabetes of the young that has material basis in heterozygous mutation in the APPL1 gene on chromosome 3p14.
Identifier: DOID:0111111
Synonyms: maturity-onset diabetes of the young-14; MODY14
Parent terms: is a maturity-onset diabetes of the young
Evidence codes: IEA electronic annotation

Associated genes (2):
- appl1.L (adaptor protein, phosphotyrosine interacting with PH domain and leucine zipper 1 L homeolog): implicated via orthology, IEA based on APPL1 (Hsa)
- appl1.S (adaptor protein, phosphotyrosine interacting with PH domain and leucine zipper 1 S homeolog): implicated via orthology, IEA based on APPL1 (Hsa)
